Organism: Homo sapiens
Source: Harmonizome dataset DISEASES Curated Gene-Disease Association Evidence Scores
Set type: disease
Association: gene-disease associations by integrating evidence from manual literature curation
Measurement: association by literature curation

Genes (29):
JUP, AAGAB, SNAP29, GJB2, KRT16, DSG1, KRT17, KRT9, TRPV3, CTSC, SERPINB7, KRT14, DSP, GJB3, GJB6, MBTPS2, TAT, KRT6B, WNT10A, LORICRIN, RSPO1, SLURP1, AQP5, GJB4, POMP,
RHBDF2, KRT1, KRT6A, KRT6C

Set: palmoplantar keratosis
A keratosis characterized by abnormal thickening of the palms and the soles. (Human Disease Ontology, DOID_3390)
